# LYPLA1

Organism: Homo sapiens
Source: miEAA, NPInter precursor

microRNAs (2):
hsa-mir-196a-2, hsa-mir-98
